DiFi
Homo sapiens, Enrichr library DepMap WG CRISPR Screens Sanger CellLines 2019

Set type: genes whose CRISPR knockout reduces the fitness of a cancer cell line
Resource: https://depmap.org/

Genes (367):
DET1, CMTR1, C14orf39, CDCA3, IST1, ATP5PB, TOMM20, UBE2A, TAF13, ADI1, INTS15, RNF24, H3C15, DHODH, RAD9B, HSP90B1, TFEC, NSMCE4A, NEFM, CSNK2A1, BNIP3, IL7, ATP5PD, PPP3CB, PHYHD1,
PPAT, NASP, ACVR2A, CFHR3, TRAM1L1, ALG6, CCNB1, TTC7A, UFC1, NUP37, SEL1L, CDK4, EZH2, TMEM258, UXS1, MBTPS1, MRPL35, FMC1-LUC7L2, VCX, SLC4A7, RMI1, YEATS4, MIOS, VPS26A, ZBTB7B,
TMPRSS15, LMO7DN, GAB1, CES1, DCLRE1B, IRF2BP2, SOS1, ARMCX6, CYP2A7, NRBF2, VPS37A, TAF1D, PIK3C2A, NPHP3, GCNT3, GTF2H2, MRPL51, VPS35, XCL1, RPAIN, USP17L10, EIF4E2, IL18, ZNF468, TBL1XR1,
LCE5A, FPGS, TRPM7, KRT86, KRTAP5-8, DCTN4, TMEM167A, INTS13, PRKAG1, ATP5F1B, YAP1, PSMC5, MCL1, TRIB1, KRTAP5-3, FTH1, CCDC152, POLR3G, SCG5, HMGN2, SKA3, GET3, CD86, ZNF69, NDUFV2,
PCGF1, ASCL2, BAMBI, LARP1B, CTNNB1, TRIM37, C11orf58, MIB1, TCERG1, SNX6, AP1S2, PDZD4, GART, NRP1, COG3, ZNF705D, ZRSR2, RRAGC, GET1, BTRC, SLC35A2, TTF1, SYVN1, QRSL1, TIMM23,
MT1A, PFN1, UBE2K, SUMO1, KMT5B, RWDD4, CDX2, RGS13, ARPC1A, PSMG1, STXBP3, GTF3C4, KLF5, TXNDC9, RBM24, USP7, PCMTD2, WAC, NDUFAF1, GYPE, AGAP6, SLC7A1, SNAP23, HLA-DRB1, KIFBP,
BOLA3, UMPS, ASF1A, UBA6, PRDX3, IPO7, RAB10, FAR2, DMRTC1B, NME2, TMSB15A, PELO, MST1, DEFB108B, INO80B, RAF1, ST13, EGFR, SUPT20H, ELMOD2, STX4, RPS6KB1, DMRTC1, LIN28B, RIT1,
UBE2D2, ZNF436, INS, EED, COX7C, ZNF480, HGF, KCNC1, ZNF382, PFDN1, CXXC1, ZNF285, CEP55, ELOVL4, TADA2B, DHPS, COXFA4, SHOC2, EEF1E1, DEFB114, POLR2M, SDHAF2, ELF1, POC1A, STK40,
LAMB4, HSPD1, BBS5, SCAP, TUBB4B, SUCNR1, KIAA2013, COP1, PUM3, TLK2, CENATAC, TCEAL7, FRMD1, KCTD9, TUBB8, SKAP2, HYOU1, RPL26L1, DEFB128, EFR3A, ROCK1, CYCS, VHL, NDUFAF4, F8A3,
ACACA, NUDCD3, ACTR1A, THAP3, PPP2CA, AHCYL1, APCS, SUCLA2, INTS5, PFAS, HIBCH, PDCD6IP, GTF2H3, SATB1, SPIN2A, RTRAF, ARPC3, ZNF559, SCYL1, MT1B, FAM91A1, CIMAP3, PPP4R2, GLRX, PDCL2,
CFAP20, ZNF765, WDR74, NXF3, CIT, SPMIP10, ATF2, VCX2, ZMAT2, PNMA6A, MRPL46, NT5C3A, STN1, CHD8, SDHD, WASL, NXF1, KMT2D, NXT1, MEPE, SSX1, EIF4G1, CHORDC1, MFN1, ITGB3BP,
DEPDC4, KIF14, EIF4G2, GKAP1, BPTF, TCP11X2, VN1R1, LRRC37A3, STX5, ADAMTS3, IMPDH2, VPS4B, ARHGEF35, CIAO2A, HGS, SMAD4, UBE2H, ZNF763, YPEL5, GNPNAT1, BCAP29, TH, ANLN, CEP192, LSM10,
FTSJ3, KRAS, PIGY, AGL, MTRF1, DSTN, BMI1, NOP2, APOBEC4, OLA1, PRAMEF7, PTBP1, PTMA, DEFB125, BIVM, HMGN5, KAT2A, PPP1R42, EIF3H, TMED2, STAM, FAAP24, SSR3, TLK1, CCDC181,
CHD4, ZNF429, SMAD7, MARCHF5, KDM1A, MUC20, HSBP1, PPP1CA, XRCC4, KAT7, DDA1, PIK3CA, NXF2, AGAP7P, RPN2, ZNF781, HIRA, CSTA, NUCB2, TUBD1, KRTAP9-6, NAMPT, H2BC18, GLRX5, UBA5,
MRPS6, MYB, SLC5A3, NDUFS5, TRIM64B, PTGES3, SDHB, POTEF, CCSER1, SUZ12, TAF6L, SLC25A38, MVD, ARL4A, TBC1D10C, CCDC73, MCPH1
